# Charcot-Marie-Tooth disease recessive intermediate B

Organism: Xenopus laevis
Source: Alliance of Genome Resources disease annotations
Evidence codes: IEA electronic annotation

A Charcot-Marie-Tooth disease intermediate type that has material basis in compound heterozygous mutation in the KARS gene on chromosome 16q23.

Associated genes (2):
- kars1.L (lysyl-tRNA synthetase 1 L homeolog): implicated via orthology, IEA based on KARS1 (Hsa)
- kars1.S (lysyl-tRNA synthetase 1 S homeolog): implicated via orthology, IEA based on KARS1 (Hsa)

Identifier: DOID:0110204
Synonyms: autosomal recessive intermediate Charcot-Marie-Tooth disease type B; Charcot-Marie-Tooth neuropathy recessive intermediate B; CMTRIB; RI-CMTB
Parent terms: is a Charcot-Marie-Tooth disease intermediate type; is a autosomal recessive disease
